Organism: Escherichia coli K-12
Source: Gene Ontology annotations
Aspect: molecular function
Evidence codes: IDA direct assay; IEA electronic annotation

Genes annotated directly (1):
- ybiA (N-glycosidase YbiA): enables, IDA PMID:25431972; IEA

Genes annotated directly: enables, IEA (6):
- rihB (pyrimidine-specific ribonucleoside hydrolase RihB)
- nei (endonuclease VIII)
- rihA (pyrimidine-specific ribonucleoside hydrolase RihA)
- mutM (DNA-formamidopyrimidine glycosylase)
- rihC (ribonucleoside hydrolase RihC)
- ung (uracil-DNA glycosylase)

Further genes annotated to more specific terms (11):
nth, xapA, lhr, ycaQ, tag, mutY, amn, mtn, mug, ppnN, alkA

GO term: hydrolase activity, hydrolyzing N-glycosyl compounds
Catalysis of the hydrolysis of any N-glycosyl bond.
Identifier: GO:0016799
Parent terms: is a hydrolase activity, acting on glycosyl bonds
Child terms with annotated genes: purine nucleosidase activity (5); AMP nucleosidase activity (2); adenosylhomocysteine nucleosidase activity (1); DNA N-glycosylase activity (10); pyrimidine-5'-nucleotide nucleosidase activity (1); inosinate nucleosidase activity (1); ribosylpyrimidine nucleosidase activity (3)
